Relations of Homo sapiens GRIK4 in MSigDB transcription factor motif sets, through Pathway Commons

GRIK4 has its expression controlled by CUX1; FOXO4; PBX1; POU6F1; TBP; ZEB1.